Organism: Homo sapiens
Source: TransmiR v3, ChIP-seq

Level 1: binding at a predicted promoter (84):
- hsa-let-7c
- hsa-mir-1-2
- hsa-mir-10396a
- hsa-mir-10399
- hsa-mir-10a
- hsa-mir-12136
- hsa-mir-122b
- hsa-mir-125b-2
- hsa-mir-1273c
- hsa-mir-1284
- hsa-mir-1294
- hsa-mir-1296
- hsa-mir-1302-10
- hsa-mir-1302-3
- hsa-mir-1302-4
- hsa-mir-133a-1
- hsa-mir-1825
- hsa-mir-1908
- hsa-mir-2355
- hsa-mir-26b
- hsa-mir-29a
- hsa-mir-29b-1
- hsa-mir-29b-2
- hsa-mir-29c
- hsa-mir-30b
- hsa-mir-30d
- hsa-mir-3128
- hsa-mir-3162
- hsa-mir-3175
- hsa-mir-3185
- hsa-mir-342
- hsa-mir-345
- hsa-mir-3648-2
- hsa-mir-3649
- hsa-mir-3658
- hsa-mir-3675
- hsa-mir-4429
- hsa-mir-4455
- hsa-mir-4477a
- hsa-mir-4477b
- hsa-mir-4496
- hsa-mir-4503
- hsa-mir-4519
- hsa-mir-4521
- hsa-mir-4530
- hsa-mir-4638
- hsa-mir-4640
- hsa-mir-4661
- hsa-mir-4669
- hsa-mir-4678
- hsa-mir-4794
- hsa-mir-4797
- hsa-mir-548e
- hsa-mir-548h-2
- hsa-mir-548v
- hsa-mir-5690
- hsa-mir-5700
- hsa-mir-5705
- hsa-mir-582
- hsa-mir-583
- hsa-mir-612
- hsa-mir-6124
- hsa-mir-615
- hsa-mir-629
- hsa-mir-633
- hsa-mir-634
- hsa-mir-6505
- hsa-mir-6516
- hsa-mir-663a
- hsa-mir-6730
- hsa-mir-6760
- hsa-mir-6779
- hsa-mir-6859-2
- hsa-mir-6861
- hsa-mir-6883
- hsa-mir-7-3
- hsa-mir-7160
- hsa-mir-7845
- hsa-mir-7849
- hsa-mir-7850
- hsa-mir-7977
- hsa-mir-8089
- hsa-mir-9898
- hsa-mir-99a

Level 2: binding at a promoter supported by high-throughput data (39):
hsa-mir-1248 hsa-mir-1306 hsa-mir-1914 hsa-mir-194-1 hsa-mir-21 hsa-mir-215 hsa-mir-3191 hsa-mir-3192 hsa-mir-3610 hsa-mir-3618 hsa-mir-3655 hsa-mir-3662 hsa-mir-4457 hsa-mir-4485 hsa-mir-4690 hsa-mir-4723 hsa-mir-5009 hsa-mir-5094 hsa-mir-548ar hsa-mir-548d-1 hsa-mir-548s hsa-mir-5692b hsa-mir-5697 hsa-mir-6125 hsa-mir-613
hsa-mir-632 hsa-mir-647 hsa-mir-6749 hsa-mir-6750 hsa-mir-6766 hsa-mir-6802 hsa-mir-6803 hsa-mir-6804 hsa-mir-6816 hsa-mir-6851 hsa-mir-6859-3 hsa-mir-6874 hsa-mir-6877 hsa-mir-6878

Transcription factor: PIAS1 (protein inhibitor of activated STAT 1)
